# nuclear nucleosome

Organism: Mus musculus
Source: miEAA, miRPathDB GO Cellular component mature

microRNAs (1):
- mmu-miR-3078-5p
